Disease: Almond-shaped palpebral fissure
Species: Homo sapiens
Database: DisGeNET, all sources
UMLS: C4024780
Class: Finding

Score 0.1 to 0.3 (40):
ATRX, BRCA1, BRCA2, CHD1, ERCC4, FANCA, FANCC, FANCD2, FANCE, FANCB, FANCF, FANCG, SNHG14, NDN, RAD51, RAD51C, SNRPN, UBE2A, XRCC2, MKRN3, HERC2, MKRN3-AS1, MAD2L2, NPAP1, UBE2T,
NSDHL, MAGEL2, FANCL, RFWD3, FANCI, KIF15, FANCM, PALB2, BRIP1, SLX4, PWAR1, AFG2A, SNORD115-1, PWRN1, SNORD116-1
